peanut allergic reaction
Homo sapiens, Harmonizome dataset DISEASES Text-mining Gene-Disease Association Evidence Scores

A food allergy that is an allergy or hypersensitivity to dietary substances from peanuts causing an overreaction of the immune system which in a small percentage of people may lead to severe physical symptoms. (Human Disease Ontology, DOID_4378)

Set type: disease
Association: gene-disease associations from automated text-mining of biomedical literature
Measurement: association by text-mining

Genes (55):
- HM13 (histocompatibility minor 13)
- FAM120B (family with sequence similarity 120 member B)
- IQGAP3 (IQ motif containing GTPase activating protein 3)
- FLG (filaggrin)
- SCP2 (sterol carrier protein 2)
- RARA (retinoic acid receptor alpha)
- ADGRG6 (adhesion G protein-coupled receptor G6)
- FOXRED1 (FAD dependent oxidoreductase domain containing 1)
- CD63 (CD63 molecule)
- CYP11A1 (cytochrome P450 family 11 subfamily A member 1)
- FCN1 (ficolin 1)
- PTGDR2 (prostaglandin D2 receptor 2)
- TNS1 (tensin 1)
- DCSTAMP (dendrocyte expressed seven transmembrane protein)
- FOXP3 (forkhead box P3)
- CD4 (CD4 molecule)
- RHOA (ras homolog family member A)
- MASP1 (MBL associated serine protease 1)
- RUNX3 (RUNX family transcription factor 3)
- CSN1S1 (casein alpha s1)
- WDR11 (WD repeat domain 11)
- MASP2 (MBL associated serine protease 2)
- IL4 (interleukin 4)
- FGD1 (FYVE, RhoGEF and PH domain containing 1)
- KLK4 (kallikrein related peptidase 4)
- MEGF6 (multiple EGF like domains 6)
- TBX21 (T-box transcription factor 21)
- HSPB8 (heat shock protein family B (small) member 8)
- GATA3 (GATA binding protein 3)
- IFNG (interferon gamma)
- NELFCD (negative elongation factor complex member C/D)
- SYK (spleen associated tyrosine kinase)
- CTLA4 (cytotoxic T-lymphocyte associated protein 4)
- AHR (aryl hydrocarbon receptor)
- ID2 (inhibitor of DNA binding 2)
- SLC6A7 (solute carrier family 6 member 7)
- PFN4 (profilin family member 4)
- HLA-DPB1 (major histocompatibility complex, class II, DP beta 1)
- IL5 (interleukin 5)
- CISH (cytokine inducible SH2 containing protein)
- MYLK (myosin light chain kinase)
- PFN1 (profilin 1)
- OR10T2 (olfactory receptor family 10 subfamily T member 2)
- PFN2 (profilin 2)
- AICDA (activation induced cytidine deaminase)
- IRF4 (interferon regulatory factor 4)
- HLA-DRB4 (major histocompatibility complex, class II, DR beta 4)
- HLA-DQB1 (major histocompatibility complex, class II, DQ beta 1)
- HLA-DRB5 (major histocompatibility complex, class II, DR beta 5)
- CCL22 (C-C motif chemokine ligand 22)
- MAEA (macrophage erythroblast attacher, E3 ubiquitin ligase)
- CCL17 (C-C motif chemokine ligand 17)
- HLA-DQB3 (major histocompatibility complex, class II, DQ beta 3)
- IL13 (interleukin 13)
- ALB (albumin)
